Gene set: MRPL9
Species: Homo sapiens
Database: Harmonizome dataset Pathway Commons Protein-Protein Interactions
Description: mitochondrial ribosomal protein L9. This is a nuclear gene encoding a protein component of the 39S subunit of the mitochondrial ribosome. Alternative splicing results in multiple transcript variants. A pseudogene of this gene is found on chromosome 8. [provided by RefSeq, Jul 2014] (NCBI Entrez Gene Database, 65005)
Link: http://www.ncbi.nlm.nih.gov/gene/65005
Set type: interacting protein
Association: protein-protein associations from low-throughput or high-throughput protein-protein interaction data
Measurement: association by data aggregation

Genes (652):
AARS2, AASDHPPT, AASS, ABCB7, ACAD9, ACADVL, ACOT9, AFG3L2, AGBL1, AGK, AHCYL2, AIFM1, AIMP1, AIMP2, AKAP1, AKAP11, AKAP8, ALDH18A1, ALDH1B1, ALDH1L2, ALDH2, ALKBH2, ALYREF, ANKRD17, ANXA2,
AP2M1, APC2, APLF, ASPH, ATAD3A, ATAD3B, ATG7, ATP5F1A, ATP5F1B, ATP5F1C, ATP5F1D, ATP5MG, ATP5PB, ATP5PD, BCAS2, BYSL, C11orf58, C1QBP, CA12, CAND1, CAPRIN1, CAVIN1, CAVIN3, CCAR1, CCDC86,
CCT2, CCT3, CCT4, CCT5, CCT6A, CCT7, CCT8, CDC42, CDC5L, CDK2AP1, CHCHD1, CHCHD2, CHCHD2P9, CHEK1, CHLSN, CIRBP, CKAP4, CLPX, CNN3, COQ8A, COX4I1, CPSF1, CPSF2, CPSF6, CPSF7,
CPT1A, CPT2, CSDE1, CSNK2A1, CSNK2B, CSTF3, CTTN, CWC15, DAP3, DARS1, DAZAP1, DBT, DDOST, DDRGK1, DDX1, DDX17, DDX18, DDX21, DDX23, DDX24, DDX27, DDX28, DDX3X, DDX47, DDX5,
DDX50, DDX54, DDX56, DDX6, DEPDC7, DHX15, DHX16, DHX30, DHX9, DKC1, DLD, DMWD, DNAJA3, DNAJC9, DPY30, DRG1, ECH1, ECI1, EEF1B2, EEF1D, EEF1G, EFTUD2, EIF2S1, EIF2S3, EIF3A,
EIF3B, EIF3C, EIF3D, EIF3E, EIF3F, EIF3G, EIF3H, EIF3I, EIF3K, EIF3L, EIF3M, EIF4B, EIF4G1, EIF4H, ELAVL1, EMG1, EPB41L3, EPRS1, ERAL1, ERLIN2, ESF1, ETFA, EWSR1, EXOSC4, EXOSC5,
EXOSC6, FAM120A, FAR1, FARS2, FARSB, FASTKD1, FASTKD2, FBL, FGFBP1, FLAD1, FTO, FUBP1, FUBP3, FUS, FXR1, G3BP1, G3BP2, GADD45GIP1, GEMIN5, GFM1, GFM2, GLDC, GLUD1, GNL3, GNPAT,
GPATCH4, GPHN, GPN3, GRPEL1, GRSF1, GRWD1, GTF2I, GTF3C1, GTPBP10, GYS1, H1-1, H1-10, H1-5, H4C6, HACD3, HADHA, HADHB, HARS2, HCFC1, HDHD5, HDLBP, HK1, HNRNPA0, HNRNPA1, HNRNPA2B1,
HNRNPA3, HNRNPAB, HNRNPC, HNRNPCL1, HNRNPD, HNRNPDL, HNRNPF, HNRNPH1, HNRNPK, HNRNPL, HNRNPM, HNRNPR, HNRNPU, HNRNPUL2, HOXB9, HOXC9, HSD17B10, HSD17B4, HSPA1B, HSPA8, HSPA9, HSPD1, IARS1, IFI16, IGF2BP1,
IGF2BP2, IGF2BP3, ILF2, ILF3, IMMT, IMP3, IMPDH2, IQGAP1, ISCA1, KARS1, KCTD12, KHDRBS1, KHSRP, KPNA2, KPNB1, LARP1, LARP4, LARP7, LARS1, LETM1, LONP1, LRPPRC, LRRC1, LRRC59, MALSU1,
MARK2, MARS1, MATR3, MBL2, MCAT, MCCC2, MCM3, MCM5, MCU, ME2, MEPCE, METTL17, MICU1, MMAB, MMUT, MOGS, MOV10, MRM1, MRM3, MRPL1, MRPL10, MRPL11, MRPL12, MRPL13, MRPL14,
MRPL15, MRPL16, MRPL17, MRPL18, MRPL19, MRPL2, MRPL20, MRPL21, MRPL22, MRPL23, MRPL24, MRPL27, MRPL28, MRPL3, MRPL32, MRPL37, MRPL38, MRPL39, MRPL4, MRPL40, MRPL41, MRPL43, MRPL44, MRPL45, MRPL46,
MRPL47, MRPL48, MRPL49, MRPL50, MRPL51, MRPL53, MRPL54, MRPL55, MRPL58, MRPS10, MRPS11, MRPS14, MRPS15, MRPS16, MRPS17, MRPS18A, MRPS18B, MRPS2, MRPS21, MRPS22, MRPS23, MRPS24, MRPS25, MRPS26, MRPS27,
MRPS28, MRPS30, MRPS31, MRPS34, MRPS35, MRPS5, MRPS6, MRPS7, MRPS9, MRRF, MTDH, MTFMT, MTG1, MTIF2, MTPAP, MTRES1, MTREX, MYBBP1A, NAT10, NCAPD3, NDUFA13, NDUFA9, NDUFAF3, NDUFS1, NDUFS2,
NDUFS3, NDUFS8, NDUFV1, NELFE, NGRN, NIPSNAP1, NME4, NOA1, NOC3L, NOLC1, NONO, NOP14, NOP16, NOP53, NOP56, NOP9, NPM1, NRDC, NSUN2, NSUN4, NUCLEOLIN, NUDT21, NUP188, NUP93, OAT,
OXA1L, PABPC1, PABPC3, PABPN1, PARK7, PARP1, PARS2, PCBP1, PCCB, PDCD2L, PDK3, PES1, PEX5, PGAM5, PHB1, PHB2, PHF5A, PIN1, PKP3, PLK1, PLP2, PLRG1, PLS3, PMPCA, PMPCB,
PNPLA6, PNPT1, POLD1, POLDIP2, POLR1A, POLR1C, POLR1G, POLR2A, POLR2B, POLR2C, POLR2E, POLR2G, POLR2I, POLRMT, POP1, PPM1G, PPP1CA, PPP1R10, PPP2R2C, PPP2R2D, PRDX4, PRDX5, PRKDC, PRMT1, PRORP,
PRPF19, PRPF3, PRPF31, PRPF4, PRPF6, PRPF8, PRRC2C, PSME3IP1, PTCD1, PTCD3, PTRH2, PUS1, PUSL1, PYCR2, PYCR3, QARS, RAD54L2, RALY, RALYL, RANGAP1, RARS1, RARS2, RBBP4, RBFA, RBM14,
RBM17, RBM26, RBM3, RBM39, RBM42, RBMX, RCC1L, RIBC2, RNF138, RNH1, RPL10, RPL15, RPL17, RPL18, RPL19, RPL21, RPL22, RPL23, RPL23A, RPL24, RPL26, RPL26L1, RPL27, RPL27A, RPL3,
RPL31, RPL32, RPL35, RPL38, RPL4, RPL5, RPL6, RPL7, RPL7A, RPL8, RPLP1, RPLP2, RPN1, RPS10, RPS11, RPS12, RPS13, RPS14, RPS15, RPS15A, RPS17, RPS18, RPS2, RPS23, RPS24,
RPS25, RPS26, RPS27, RPS28, RPS29, RPS3, RPS3A, RPS4X, RPS6, RPS7, RPS8, RPS9, RPSA, RPUSD3, RPUSD4, RRBP1, RRP12, RRS1, RSL1D1, RTCA, RTCB, RTRAF, SARS2, SART1, SAT1,
SCRIB, SDE2, SDHA, SERBP1, SERPINH1, SF3B1, SF3B2, SF3B3, SF3B4, SF3B5, SFPQ, SFXN1, SGPL1, SHMT2, SLC1A3, SLC25A1, SLC25A10, SLC25A11, SLC25A12, SLC25A13, SLC25A18, SLC25A3, SLC25A4, SLC25A5, SLC25A6,
SLC3A2, SLC5A3, SLIRP, SLTM, SLX1B, SLX4, SND1, SNRNP200, SNRNP70, SNRPA1, SNRPB2, SNRPC, SNRPD1, SNRPD2, SNRPD3, SNRPE, SNU13, SOX15, SOX2, SRP14, SRP9, SRPRA, SRPRB, SRSF1, SRSF2,
SRSF3, SRSF6, SRSF7, SSBP1, STOML2, STRAP, SUCLA2, SUCLG1, SUCLG2, SUPV3L1, SYNCRIP, TAF15, TARDBP, TARS2, TBC1D4, TCOF1, TCP1, TECR, TEFM, TFAM, TFB1M, TFB2M, THBS1, THNSL1, THRAP3,
TIMM21, TJP1, TK1, TMEM109, TMEM177, TMLHE, TOP1, TOX4, TRIM28, TRMT10C, TRMT112, TRMT6, TRMT61A, TRUB2, TSR1, TTLL12, TUBA4A, TUBB, TUFM, TWNK, U2AF2, U2SURP, UBA5, UBA52, UBC,
UBE2O, UBR5, UFL1, UQCRC1, UQCRC2, UQCRFS1, USP10, USP39, USP7, UTP14A, UTP3, VARS2, VDAC1, VDAC3, XRCC6, XRN2, YARS2, YBX1, YME1L1, ZC3H11A, ZC3H15, ZC3H4, ZC3HAV1, ZCCHC3, ZFP91,
ZFR, ZNF282
